Transcription factor: THAP4 (THAP domain containing 4)
Species: Homo sapiens
Database: ChEA3 tissue library, heart
Content: genes co-expressed with the factor in samples of this tissue

Co-expressed genes (300):
PMPCA, CLPP, ERCC1, IDH3G, MRPL38, SGTA, PTGES2, ZNF768, DHPS, PREB, USF2, UBL7, MRPL28, NDUFB11, MCRS1, MRPS18A, CUEDC2, EIF3G, NDUFA11, THAP11, RANGRF, LAMTOR1, NOSIP, MRPS26, POLD2,
GTPBP6, POLR2I, MIGA2, AIP, MPND, BABAM1, VPS28, ATP5MC2, FPGS, SSU72, DNPEP, AURKAIP1, SF3B5, C19orf53, MAF1, R3HCC1, TMEM203, TMEM205, ISOC2, FIZ1, CDC34, NDUFS8, ATG4D, HSD17B10, FAM3A,
SDR39U1, PSMC3, RPP25L, NUDT16L1, ZFTRAF1, EEFSEC, INTS11, CCDC106, MRPS34, RGL2, ACOT8, POMGNT2, EIF3K, FASTK, DGCR6L, HACL2, DDT, BCKDK, HDHD5, ZNF784, CDK9, DPP7, COA3, ZNF358, SMG5,
MED25, MRPL43, PSMB6, URM1, ZNF511, ACTR1B, SNRNP25, EIF2B5, VEGFB, DMAC2, ZNF787, PFDN6, ASB13, MRPL20, PPP5C, CTBP1, SART1, NDUFA13, SPSB3, CHMP2A, FBXL15, BCAT2, RAB11B, BCS1L, TOM1,
SNRPC, SLC35A4, NDUFB8, WDR83OS, DOHH, NAXE, PIN1, CDIP1, MRPL12, ERI3, UCK1, TIMM17B, MRPL34, ZNF865, ECHS1, CIAO2B, ASPSCR1, RNF5, SELENOO, METTL26, FBXW4, MRPS24, ZER1, WRAP73, MAP2K2,
ARRDC1, GPKOW, LSM10, COQ8B, FBXW5, SNAPIN, SELENOW, KCTD2, PPP1CA, JMJD7, SCAND1, POLRMT, TSSC4, SLX9, MRPL2, DCXR, NAXD, SIVA1, ELP5, MCAT, HINT2, MRPL54, CDIPT, PEX16, LRRC47,
BANF1, SLC39A3, PDXP, FLOT1, SLC25A11, RPS19BP1, ZFYVE19, VPS4A, SSNA1, SHARPIN, NELFB, PPP1R37, IVD, MDH2, DUS1L, SIGIRR, GSK3A, OXLD1, REXO1, YJU2B, UBL4A, RBM42, PUF60, EMC6, TMEM201,
HIGD2A, IRF2BP1, REX1BD, EGLN2, DYNLRB1, MRPS12, PTDSS2, PTPA, AGPAT2, TLE2, CHMP7, RTL8C, APBB1, PANK4, PHF1, TUSC2, IGHMBP2, LRRC14, TUFM, PCBD1, EBP, HSF1, UCKL1, RAB40C, TIMM44,
METTL25B, TMEM109, CIAO3, TAFAZZIN, ABHD8, CDC37, PGAP3, CYC1, MBD3, NDUFAF3, TNIP1, BORCS6, ROGDI, RABEP2, XAB2, RP5-1187M17.10, BSG, B4GAT1, THRA, FASTKD4, CTDSP1, CHMP1A, PSMD13, SRF, TMEM186,
PPIF, UBL5, BAG6, BCL7B, GORASP1, TRIR, PWWP2B, CCDC22, CCS, MRPL16, IFRD2, HSPBP1, TRAP1, NUDC, PRX, NFKBIL1, MAP2K7, GPS1, RNF31, PEF1, ATP5F1D, MRPL49, RING1, FAM234A, P4HTM,
SH2B1, SDHAF1, ADRM1, ZNF853, ST3GAL3, UBALD1, CHLSN, ZSCAN18, PEBP1, ABHD14A, INTS15, COX4I1, PFDN1, MAP1LC3A, TRABD, MARCHF9, TBL3, OGFOD3, ICAM3, HABP4, NOC2L, ANAPC2, LRP3, PITHD1, NR1H2,
PPP2R1A, ARF5, DYNC2I2, MRM1, RSAD1, ABHD17A, CD320, HDAC11, LAMTOR4, CARS2, ANTKMT, HEXD, SURF1, FKBP8, SLC66A2, DUSP22, REPIN1, DCTN3, NECAB3, MRPL27, ECI1, TPRN, GIT1, SLC33A2, PCIF1
